# ascending aorta morphogenesis

Organism: Bos taurus
Source: Gene Ontology annotations
Aspect: biological process
Evidence codes: IEA electronic annotation

The process in which the anatomical structures of the ascending aorta are generated and organized. The ascending aorta is the portion of the aorta in a two-pass circulatory system that lies between the heart and the arch of aorta. In a two-pass circulatory system blood passes twice through the heart to supply the body once.

Genes annotated directly (1):
- HES1 (hes family bHLH transcription factor 1): involved in, IEA

Identifier: GO:0035910
Parent terms: is a anatomical structure morphogenesis; part of ascending aorta development; part of aorta morphogenesis
